Gene list: mantle zone of Str
Species: Mus musculus
Database: Enrichr library Allen Brain Atlas
Set type: genes expressed above or below the brain average in a brain structure
Resource: http://www.brain-map.org/

Up-regulated or higher (301):
OR11L1, Tmem88, Pde10a, Zdhhc14, ATP5J2-PTCD1, Ablim2, Itga5, Egr4, Crybg3, Egr1, Smg5, Wnt2, ZNF180, Sumo3, Ccm2, Rps6ka5, Serpina9, Tnfrsf8, Lmo2, Id4, Unc79, Gpr88, Gpr158, C2cd2l, Gripap1,
Gsg1l, Ppp3ca, Cyld, Pou3f4, Thsd7a, Rgs7bp, Sertad4, Lingo3, Rasgef1b, S100pbp, Dlgap3, Pdpk1, Hpca, Ntrk1, Dach1, KIAA1211L, Fam171a1, Aff3, Dgat2, Cacnb1, Ca11, Kcnj2, Nup93, Bcl11b, Rarb,
Sytl5, Kremen1, Cd4, Dlx6, Cdhr3, Reln, Rem2, Nrg2, Dolpp1, Ptpn5, Tbc1d8, Ppp2r5d, Rps6ka4, Smarcd3, Cbr3, Itgb1bp1, Kcna4, Ppp2r2a, Ypel2, Scube3, Mme, Mbnl2, Pttg1ip, Plk2, Plekha5,
Rgs8, Ppp4r4, Itga9, Cpsf3, Gabrd, Egr3, Smpd3, Frmd8, E2f3, Ca12, Zfyve28, Sorbs1, Chst11, Gprin3, Cnr1, Rragd, Phyhip, Rgs2, Sesn3, Lmo7, Ppp1r9a, Actl6b, Sipa1l1, Tiam2, Strn,
Pde7b, Mn1, Sh2d5, Ap1s1, Vrk1, Lpcat4, Stk26, Myo1b, Sorcs2, Prkar2b, Sox8, Tmod1, Slc17a8, Clip4, Inf2, Kcnk2, Rasgrp2, Fbxl16, MGC50722, Galnt13, Syt14, Rgs4, Ppp1r16b, Srgap1, Dgkh,
Plcb1, Rasgef1a, Smad4, Zswim6, Klf9, Htr1b, KIAA1462, Lpl, Adcy5, Cdc42ep3, Cap1, Cuzd1, Eml5, Ngef, Klhl2, Sh3rf2, Gnb5, Phactr1, Gpr155, Necab2, Coch, Slc10a2, Gcnt2, Arf3, Tlnrd1,
Ece1, Chst15, Abi2, Tesc, C3ORF70, Flrt3, Ric8b, Speg, Spata2l, Slc6a6, Slc35d3, Gpr83, Dlgap2, Pigw, Slc25a27, Lrrk2, Rxrg, Gnal, Doc2b, Baiap2, Scn4b, Pdyn, Rgs9, Ap1ar, Cacna2d3,
Ctnna1, Spred1, Or8i2, Fam110b, Cacnb2, Spock3, Tomm70a, Man1a, Gpr6, Arpp21, Ivns1abp, Acy1, Dgkb, Atp2b1, Kcnq5, Foxo1, Bcr, Pbx3, Tsen34, Slc4a4, Kcnip2, Rbfox1, Plcl2, Ppp1r2, Scrn1,
Kdm3a, P4ha1, Shb, Gng7, Akap1, Gpr146, Kcnj4, Usp3, Arpp19, Tac1, Pcp4, Npas2, Ccnd2, KIAA1324, C7ORF62, Sema5b, Cacng4, Traip, Spry2, Otulinl, Chmp1b, Scmh1, Neto1, Grm3, Pcdhga10,
Drd1, Gucy1a1, Acvrl1, Otof, Usp28, Ccng2, Ryr1, Nanos1, Tle4, Meis2, Cnst, Prkcb, Spats1, Asphd2, Acvr1c, Lrrtm3, Robo2, Kazn, Actn1, Rundc1, Pard3, Erlin1, Tpst1, D5Ertd579e, Rcn1,
Chrm4, Itpr1, Penk, Ppp1ca, Slc41a1, Me2, Ppp1r7, Ippk, Myh10, Slk, Cebpd, Rgs20, Dgki, Dpy19l3, B3gnt2, Cdk19, Prkch, Gabra4, Cnot7, Dock4, Serpine2, Cpne5, Srm, Kcnt1, Tacr1,
Kcnab1, Osbpl8, Arhgef9, Pdp1, Slc2a13, Slc6a16, Dhx32, H1f2, Adora2a, Zfp385b, Rasd2, Sowaha, Sun2, Rhobtb2, Kcna5, Pmepa1, Tle1, Arl4d, Drd2, Elmod1, Mchr1, Arg2, Cacna1h, St8sia3, Pik3c2b,
Ppp1r1b

Down-regulated or lower (300):
Abhd8, Acss2, Adcy8, Adcyap1, Adrm1, Agrn, Aifm3, Akr7a5, Aldob, Ankrd13d, Ankrd9, Ano10, Apc2, Aqp9, Arhgap12, Arhgdig, Arid5b, Arl10, Atg16l2, Atp13a2, Atp13a4, Atpaf2, Auh, B4galt5, Barx2,
Bcl7b, Bend6, Bex3, Bmp10, Btbd3, Btd, C15ORF27, C16ORF13, C16ORF52, C17ORF80, Calb2, Camk2d, Camsap3, Carmil3, Cars1, Casp9, Cbln2, Cbln4, Ccdc136, Ccl17, Cd83, Cdc7, Cdk2ap1, Cdk5, Cdr2l,
Cds2, Cep120, Cept1, Chst8, Ciao1, Clasp1, Clybl, Cmtm4, Cog5, Col15a1, Col16a1, Coq7, Crat, Crlf2, Csdc2, Cstb, Ctif, Cttn, Ddx39a, Ddx55, Dennd1b, Dennd4b, Dgcr2, Disp2, Dtd1,
Dtx1, Edem1, Efemp2, Eif1b, Eif3f, Elovl6, Elp3, Emb, Eml2, Ensa, Ephb3, Ets1, Exog, Faim2, Fbxo10, Fgf23, Fkbp4, Flnb, Flt3, Folr2, Fzd8, G6pc3, Galns, Galnt1, Ghr,
Ghsr, Gjb6, Gmps, Gpr137, Grik1, Gys1, Hax1, Hcrtr1, Hdac6, Hdac7, Hdhd2, Hectd2, Hexim2, Hjurp, Hoxb6, Hsf4, Htra2, Idua, Ift81, Igdcc4, Igsf10, Ints8, Itih3, Jag2, Jund,
Kat5, Kcnip1, Kif3a, Kifc3, Klhdc10, Klhl34, Kndc1, Laptm4a, Letmd1, Lhx5, Lig3, Lrig1, Lsamp, Lztfl1, Maged2, Map2k3, Map3k4, Map4k2, Mark4, Mast1, Mastl, Mfsd6, Minar1, Mmaa, Morf4l1,
Mtss1, Myb, NAT6, Nectin1, Nefh, Nkrf, Myc, Nr2e3, Nrbp1, Nsun4, Nynrin, Oprl1, Optn, Pak4, Pals1, Pam16, Pank4, Pax9, Pcbp4, Pcdha7, Pcdhgc4, Pdk3, Pgap4, Phlpp2, Pik3ap1,
Pilra, Pip5kl1, Pkd2l1, Pak1, Pla2g7, Plcd1, Plcxd2, Plg, Pnpla3, Podxl2, Pofut2, Polr2m, Pparg, Ppm1g, Ppp2r2b, Prkar2a, Prkn, Prkra, Prmt7, Prss42, Prune2, Pstk, Rasgrf1, Rbm38, Relb,
Reps1, Rere, Resp18, Ret, Rimklb, Rpusd4, Rwdd2a, Scand1, Scarb1, Scnn1g, Sec24b, Sema4g, Sfn, Sfrp2, Sgo2a, Siglece, Slbp, Slc13a3, Slc17a6, Slc1a6, Slc20a1, Slc27a4, Slc2a4, Slc35b2, Slc36a4,
Slc38a4, Slc39a9, Slc61a1, Slc6a11, Slc6a9, Slit2, Smyd2, Snap91, Sncg, Snrnp35, Spr, Sprr1a, Srprb, Ssbp1, Ssh1, Stat1, Stat3, Stmn2, Stxbp1, Suds3, Suox, Susd4, Syt13, Syt4, Szt2,
Taf13, Tars1, TAZ, Tbkbp1, Tcea2, Tcea3, Tead1, Tie1, Tmed4, Tmem145, Tmem150c, Tnrc6a, Tonsl, Tpcn2, Tpra1, Traf5, Trim66, Trmu, Tshz2, Tspan17, Tspan4, Tspan6, Ttc4, Ttll5, Tubd1,
Tulp4, Tymp, Ube2n, Ubl4a, Ubxn4, Usp8, Utp3, Vamp1, Vars1, Vegfb, Vps18, Vwa5b2, Wdr77, Whamm, Wnt4, Xcl1, Ypel4, Ywhaq, Zbtb24, Zbtb40, Zbtb41, Zbtb7b, Zfp24, Zfp608, ZNF790
